# Shu complex

Organism: Homo sapiens
Source: Gene Ontology annotations
Aspect: cellular component
Evidence codes: IBA biological aspect of ancestor; IDA direct assay; NAS non-traceable author statement

A protein complex involved in error-free DNA post-replication repair (PRR). In Saccharomyces cerevisiae the complex contains Csm2p, Psy3p, Shu1p, and Shu2p.

Genes annotated directly (4):
- SPIDR (scaffold protein involved in DNA repair): part of, IDA PMID:34253720; NAS PMID:34311385; IDA PMID:39169038
- ZSWIM7 (zinc finger SWIM-type containing 7): part of, IDA PMID:21965664; IDA PMID:34253720; NAS PMID:34311385; IDA PMID:39169038; 2 more
- PDS5B (PDS5 cohesin associated factor B): part of, NAS PMID:34311385
- SWSAP1 (SWIM-type zinc finger 7 associated protein 1): part of, IDA PMID:21965664; IDA PMID:34253720; NAS PMID:34311385; IDA PMID:39169038; 2 more

Identifier: GO:0097196
Parent terms: is a protein-containing complex
